Organism: Homo sapiens
Source: Harmonizome dataset Phosphosite Textmining Biological Term Annotations
Set type: biological term
Association: protein-biological term associations by occurrence of biological term in abstracts of publications describing phosphosite on protein
Measurement: association by text-mining

Genes (42):
ACACA AKT1 CCND1 CCND2 CDK1 CDK2 CDK4 CDK6 CDKN1A CDKN1B CDKN1C DCTN6 EIF4EBP1 FADD GJA1 GSK3B LSP1 MAP2K1 MAPK1 MAPK14 MAPK3 PAK2 PDPK1 PGR PRKAA1
PRKCA PRKCB PRKCD PRKCI PRKCQ PRKCZ RAG2 RB1 RPS6 RPS6KB1 SGK1 SHC1 SKP2 SRC STAT1 STAT3 STMN1

Gene list: p27
